Organism: Homo sapiens
Source: ENCORI (starBase), predicted sites supported by Argonaute CLIP-seq

Targets (1120):
KDM2B, KANSL2, PLEKHB1, RBM39, ATXN10, MINDY2, STK38, TNS4, BAZ2B, TAF8, CEP78, RAB18, EPB41, FHL1, SCRN3, SON, FGF2, SEMA6B, LAMP1, ZNF207, NIN, PLAGL1, SLC1A4, SEMA6A, DNAJB4,
KDSR, FBXW2, STX12, TFAM, ERRFI1, MGAT4A, USP3, KLHL15, STK35, CNOT6, MMRN1, SEC23IP, GNS, MARK4, THRB, DCP2, CARD10, YLPM1, TOR4A, CREB3L2, CCDC6, LCOR, ABCC11, FCF1, WDR47,
HELZ, SBF2, GNL3L, EXOC8, NUP58, IDS, LYPLA1, WIPF2, HECTD1, DDX19A, MLXIP, SPAST, PMF1, RAB3B, PNRC2, ADGRL2, GIT2, SYNGR2, SBNO1, EFNB2, TGFBR2, EGR1, SLC35F1, GLDN, CEBPA,
PLEKHG3, GDI1, PTAR1, ZC3H6, HNRNPD, HS3ST3B1, TSPAN14, BDNF, LDB3, YWHAB, TPM1, PPFIA1, FBXW11, UBQLN4, MAX, MTUS1, VPS13D, CLTA, EIF2AK1, PRKAB2, ERC1, BTG2, SYNPO, SEH1L, SEPTIN2,
RNF4, TARDBP, RUFY2, FBXO3, MRPS10, BTBD7, CKAP2, STXBP5, CDH11, GTF3C4, MARK2, SRPK1, GNG2, ARFGEF3, BACE1, MARCKSL1, SDE2, DPP3, FBRS, SIKE1, PRKACA, EIF4G2, OPA1, PER1, OTUD4,
CISD1, TET2, EIF3J, ENOSF1, TULP4, FOXP1, INTS15, MYZAP, POU2F1, NOTCH2, RTF2, TRAF6, TMEM123, LASP1, ATP6V0D1, LRRFIP2, AUTS2, HHIP, FLT4, PSENEN, CALM3, G3BP2, RABL3, TRMT1L, SEC61A1,
SLC12A6, PPP1R16B, STK40, SEMA3C, INSIG1, PHF6, CUL5, HSPG2, MKRN1, SLC25A17, UBE2Z, SKP1, EDEM3, CSNK1E, KDM7A, ITGAV, ADCY9, UTRN, AL358472.7, KPNA4, ROCK2, CAMK2D, MYO5A, IPPK, MLEC,
AL353671.1, VTI1B, NUP98, CMTM6, CAPZA1, STMN1, PPM1B, SLC4A8, AC004687.2, SIN3A, MPZL1, IRAK1, PPIL2, SENP2, FXYD6, SMCR8, AKAP11, OAZ2, PXN, DKK3, MDFIC, ARL6IP1, EXTL3, SUB1, ROBO4,
ITFG1, DTWD2, TBL1XR1, MRFAP1, MTF1, CTDSP2, YRDC, ATG9A, CIAO1, CCDC93, REEP5, PPP4R2, PSMD7, RNF44, SNX19, PTPN1, SUPT4H1, C18orf32, ID2, ELOVL5, TEX261, PPP1R12B, CIPC, DLG1, SLC6A6,
ATMIN, SRSF1, BAHD1, CCDC50, ASS1, LETM1, CDIPT, FZD3, SPIN1, LGALS8, TRIM8, TMEM63C, LANCL1, SLC11A2, SFPQ, GPRASP2, BRCA1, ADAT1, LEPROT, PNPLA8, CEP170B, CHUK, IGFBP5, RALGAPB, MLLT11,
SFXN1, MTAP, BAIAP2L1, SFXN2, STAU1, GRPEL2, AMOTL2, RAB3GAP1, PAK2, TMED2, FXYD3, MOB4, LATS2, SERP2, ZNF367, SHTN1, CNIH4, SLC25A38, HSPA13, GRWD1, SLC4A7, KDELR1, COQ8A, TXNL4B, PDLIM1,
TMEM167A, RPS6KA4, BSG, NR2C2AP, SERINC1, HAPSTR1, TTPAL, WDR45B, HSPA4, TERF1, GPCPD1, ARPIN-AP3S2, STC1, SHCBP1, PPARGC1A, MAP3K21, STOML1, DST, KLHL5, NDUFA2, MPDZ, PPP4R3A, SPOP, C1orf210, RPL37,
SEC16A, PRDM6, ONECUT2, AC012184.2, ARL2BP, NT5DC1, PDE1C, MAP3K8, RNF114, ITPKB, KPNA5, TXLNG, DUSP7, OSBP, DRG2, TLR4, CDK12, FAM120AOS, ZMIZ1, ETV3, DDAH1, SLC35E3, ERBB4, NUDT21, RNF34,
WSB2, MTPN, WNK4, IGFBP4, PLEK, HLA-C, RNF144A, NME1, SQSTM1, RBM26, PDS5B, IMPA2, NEMP1, ZFYVE1, NUP155, MTG2, ZBTB2, CHST15, PHYHIPL, PCYOX1, ZBTB41, SRF, ATP2B2, SPEN, SARAF,
ARID3A, SSH1, LSM4, MED13, AKT2, SLC38A2, BCAT2, UBTF, BOD1L1, POLR1A, CYP7B1, GATC, HECA, GATA4, PUM2, COPS8, MAP1B, FLNA, CERS2, TRIB3, BBS10, ANKRD52, CDK6, APPL1, ZNF253,
MIB1, CHRNA2, LPGAT1, BGN, NIPSNAP3A, ZDHHC9, ZBTB34, AP3S2, ERLIN2, MED1, ZNF629, L1CAM, PRKAR2A, TMEM250, CAVIN1, RER1, ABCC10, FGFBP3, ACVRL1, PDHA1, AL391628.1, PHKB, STK25, ULK1, MXD1,
USP25, PRC1, ANAPC13, PHLPP2, RAB3IP, RHEB, AC068547.1, ANKMY2, TPM4, SLC1A1, GLUL, AC097634.4, DNAJC5, SLC1A5, CAT, B4GALT3, USP37, SPTAN1, SLC38A1, TAF1, NAA50, MPEG1, RABEP1, WRAP73, DCAF7,
BMPR1A, YWHAG, SDCBP, DNAJA2, PRMT6, MCFD2, DTNA, PDPR, PHC2, AC104452.1, RIPOR2, MEAF6, AL121758.1, ATF7, E2F3, CASP2, RARG, RCAN2, EIF4A2, IL6, RCAN1, CD46, TRMT6, ABCC5, BCL2L11,
CD80, GM2A, MMGT1, NUAK2, CASP7, SLC7A5, CYTH1, BICD2, ARL8A, RBM4, KRT80, HSPB8, ITPRIPL2, AGO1, PSD4, BPNT1, YES1, NID1, ZFHX3, UGP2, TMEM135, PTMA, DCAF5, RBFOX2, SGCB,
SLC39A1, CNOT4, MN1, NCAPD2, UBR5, ARHGAP5, CPEB3, TSN, SH3PXD2A, STRN4, CALM1, RBM25, TMX3, NFIB, DNAJC6, ZNF273, HYOU1, TOR1B, ACLY, TTC14, RRP15, LSM14B, TK1, TOMM34, HIPK1,
DMAC2, IST1, GFRA1, GATD3, TSPYL1, ARF5, EXOSC6, LAD1, CHTF8, NUDCD3, ITCH, PITHD1, SH3RF3, KAT7, RPL17-C18orf32, PRCP, SCAMP1, MSI2, FAM168B, SOCS5, TNFRSF10D, APMAP, BBX, TSPOAP1, NPR3,
SPINDOC, ZNF148, SYNJ2, CCNL2, CAMTA2, ZNF592, TANC2, EP400, LONP2, ATL3, SEC24A, SRGAP1, ESR1, UBE2W, SET, AP2B1, PAQR5, NXT2, UBR1, ADGRG1, JMJD1C, ARK2N, SLC9A2, ADAM19, TADA2B,
ZFAND5, GALC, ETF1, PIP4K2B, DUSP14, OAS2, DUSP22, TRAM2, ADAR, BRD3, DCLRE1B, ATP11A, PRKACB, SRPRB, FOXJ2, SFRP1, ANKH, CAPRIN1, CYTH3, N4BP1, IFNAR1, KLF3, TRIM28, PIK3R3, CAPZB,
HS2ST1, PPP2R1B, CLEC2D, KIF1C, MMS22L, FRYL, PTCH1, SPRY4, CREB5, MAPK8IP1, HMGB3, POU2F2, IFNAR2, PEG10, BMPR2, GNL3, HNF4A, SDC1, USP33, THSD4, SCP2, ITSN1, NCOA7, SMG7, TSR3,
PCBP1, KIF2C, PRKCI, NUP153, CHMP1B, ALKBH5, SMAD2, FOXK1, SPTBN1, SNX6, MPDU1, KLHL31, GOT1, ZDHHC3, DYRK2, SLC25A44, PWWP3A, GNB4, HNRNPUL2, TTL, ST13, STK4, ZNF106, SSNA1, EIF4B,
LIN28B, TMEM39A, SNIP1, MAPK8, MNT, CCK, PPP2R2A, TNRC6B, ZNRF2, NPLOC4, PI4KB, RGS4, B4GALT4, SCD, TBC1D16, SH3BGRL2, TOR1AIP2, MED26, SLC23A2, ST8SIA4, FBXO30, AP000295.1, ATP8B2, COL5A1, CYFIP2,
SUPT6H, KDM6B, TGIF1, PGR, ROR1, PRDM2, HOXB8, ABHD17C, PHLDA1, MFSD6, PGK1, PROM2, GPRC5B, RNF169, CBX3, COPA, ENDOD1, HECTD4, HNRNPC, KPNA6, HSPA9, TAOK1, AEN, IMPDH1, ZNF585B,
LYSMD1, WDR36, SNX8, CSGALNACT2, KCNG3, POLR2M, EVI5, PUM1, MPHOSPH8, ARPP19, SECISBP2L, SLC35A1, PHLDB1, ITM2C, RFXAP, MYBL1, NECTIN1, ZNRF3, PHF20L1, EIF1B, FBXO7, NFIX, FOXQ1, SUMO3, NISCH,
ABLIM1, TRIM16, DIP2B, FBXO28, PMEPA1, OTUB1, ARF6, RIMS4, SLC41A1, SELENON, PATL1, CALR, EGR3, FAM114A1, SRSF6, BABAM1, SERTAD2, DNAJB14, DMXL2, MVB12A, SIK3, NKIRAS2, TXNIP, ANKFY1, BAG1,
CAPNS1, OSBPL2, MIDN, KLHL42, ZNF264, CHD6, GABRB3, SLC29A1, UBE2G1, CHML, UBXN2B, C1QBP, TANC1, LIMCH1, PSAT1, BCAS1, JPT2, DCAF12, CMYA5, DCAF17, EEF1AKMT2, UPF1, PDS5A, CYB5D1, MOB1B,
AKAP6, METTL9, SSR3, MLLT1, PODXL, STIM2, SKIL, ZNF322, BCAT1, FAM43A, PKN2, RERE, NFATC2IP, SOWAHC, TRAPPC10, TBC1D10B, GPM6B, SLC1A2, SLC7A2, HOXA9, PHF8, WWC2, ZBTB6, CBX5, GNAI2,
USP54, PTPRA, ATP2B1, KAZN, FYCO1, PPP1R15B, CTDSPL, FDFT1, AC068946.2, AC068896.1, LARP4B, CBL, SPC24, CEMIP, CACNA2D1, CRYZ, KLHDC3, ATAD3B, KMT2C, TNRC6A, DENND11, DERPC, RAC1, COPS7B, ALPP,
ZBTB44, FADD, RMDN3, CARD8, AKAP1, GPX3, ZNF652, SUV39H1, FRMD4B, COX15, ANXA7, LY75, SF1, ARID3B, ATP13A3, CD44, ADGRE5, SFMBT1, CELF2, SMG6, FIS1, ARNT2, RBM8A, RABGAP1, ZNF280B,
ATP6V1H, SPIN4, SAR1A, FBXL5, FBXO21, BRK1, EYA4, FOXO3, DCUN1D4, CD93, MYADM, EPB41L4A, AP3M1, MRE11, CRY1, ZNF217, LIPG, SOX5, TMEM245, HACD2, PRP4K, HIF1AN, STX3, SOX4, PRKCE,
UBN2, NF2, POLR2E, KCTD3, DPF2, PIEZO2, RAF1, EFS, RPL31, ACAT1, HADHA, NBR1, HIPK3, PHF12, OLA1, ERLEC1, MRPL19, MKLN1, LIFR, FBXL3, DBT, LBR, NPTN, UBR4, CDK5R1,
AC020907.6, SNTB2, HADHB, SLC39A10, TMED3, ARHGEF2, ANO7, KDM5A, ZMYND19, PPHLN1, SUN1, ZNF275, LFNG, ATP5MC2, NFE2L1, POLDIP3, MIEF1, TCEAL4, SNX5, SIK2, CALCOCO1, EPG5, CD34, VOPP1, SH3BP5L,
ZCCHC14, SSR1, PRR12, NICN1, SRXN1, PTPN11, PDE3A, PRKAA2, B3GNT2, UBFD1, PPP3CA, CHST14, MED21, ELF2, MAT2A, ASAP1, CLSTN2, RRBP1, LIMD1, CD59, GRSF1, SUPT16H, REPIN1, RBM14-RBM4, C1orf198,
MACF1, ZC3H4, BRPF3, EGFR, SLF2, PAFAH1B1, CCNL1, MEGF9, NPTX1, KLF7, PNPO, HK2, NFAT5, BACH1, TM9SF2, COL6A3, PTPA, NCAPG, TCF4, HEG1, C8orf33, MED20, TMEM185B, HYCC2, SH3GL1,
CADM2, EARS2, SMAD3, NCR3LG1, ZNF416, METTL21A, AC244197.3, WBP2, RGS5, RAB23, MTMR9, BCL9, KCTD20, SLC30A6, DNAJC16, NDEL1, FBXO10, JCAD, ERAL1, FBXW7, CAPN2, PAICS, LGALS3BP, RCHY1, CD47,
GABPB2, KBTBD2, CDKN1A, A2M, RFX7, FN1, RNF14, FRS2, IQGAP1, SDC4, EAF1, PSAP, ATG16L1, ELMOD2, TMPPE, MTR, CEP43, ANKRD46, MAPK14, CDC42SE1, DDX17, MEPCE, CPM, STK17A, FAM199X,
NACC1, MME, MSL1, MECP2, PARD6B, CNOT6L, CRTAP, MYO1B, TBX3, QKI, ZNF451, ZNF138, RAB1B, PDGFA, RALBP1, HMG20A, AQP4, SORT1, GATAD1, TNR, BLTP2, SNX30, TSC22D1, MAP4K4, IER5,
GGA2, CYBRD1, CADM1, FURIN, MOSMO, RBM33, ZBTB39, CHMP4B, AKT1S1, IPO9, WASF3, THAP5, CCNK, SEPTIN9, SAMD8, RAD1, YPEL2, AVL9, LPP, SH3PXD2B, COMMD9, ZNF614, FLOT2, KCTD15, G3BP1,
JUN, CHKA, GABRA1, KRT222, SLC7A1, RAB2B, VAT1, CDR2, SCML2, ZNF595, TRAPPC13, RBL1, WARS1, CCNJ, ZNF678, SESN3, DHX36, CD109, RHOA, OSBP2, USP24, KCNK5, ADD1, MTHFD2, STK17B,
MAPK1, CD276, PLCXD1, PAG1, SPCS1, PACS1, BZW1, ZNF644, RO60, MARCHF6, CLSTN1, MARCHF5, ORAI3, CSE1L, NCOA5, GATD1, TMEM101, FRMD8, OSGIN2, USP22, NRAS, SLK, SELENOI, DPYSL2, HNRNPH3,
SPG21, ADGRF5, ARL5A, SELENOM, CILK1, CDS1, LPIN2, ESYT2, GOLM1, VPS50, ARFGAP2, CAMSAP2, STXBP1, SMU1, LPL, RIGI, FOXD2, CNST, PTK2, KMT2D

microRNA: hsa-miR-589-5p
